Organism: Xenopus laevis
Source: Gene Ontology annotations
Aspect: biological process
Evidence codes: IDA direct assay

Genes annotated directly (1):
- pkmyt1.S (protein kinase, membrane associated tyrosine/threonine 1 S homeolog): acts upstream of or within, IDA PMID:7569953

Further genes annotated to more specific terms (25):
- abraxas1.S (abraxas 1, BRCA1 A complex subunit S homeolog)
- aurkb.L (aurora kinase B L homeolog)
- aurkb.S (aurora kinase B S homeolog)
- babam1.L (BRISC and BRCA1 A complex member 1 L homeolog)
- babam2.L (BRISC and BRCA1 A complex member 2 L homeolog)
- brcc3.L (BRCA1/BRCA2-containing complex subunit 3 L homeolog)
- chek1.S (checkpoint kinase 1 S homeolog)
- chfr.L (checkpoint with forkhead and ring finger domains, E3 ubiquitin protein ligase L homeolog)
- chmp4c.L (charged multivesicular body protein 4C L homeolog)
- clspn.S (claspin S homeolog)
- donson.L (downstream neighbor of SON L homeolog)
- dtl.L (denticleless E3 ubiquitin protein ligase homolog L homeolog)
- dtl.S (denticleless E3 ubiquitin protein ligase homolog S homeolog)
- nabp2.L (nucleic acid binding protein 2 L homeolog)
- nabp2.S (nucleic acid binding protein 2 S homeolog)
- nbn.L (nibrin L homeolog)
- plk1.S (polo like kinase 1 S homeolog)
- prmt5.S (protein arginine methyltransferase 5 S homeolog)
- taok1.L (TAO kinase 1 L homeolog)
- taok1.S (TAO kinase 1 S homeolog)
- taok2.L (TAO kinase 2 L homeolog)
- taok3.L (TAO kinase 3 L homeolog)
- ticrr.L (TOPBP1-interacting checkpoint and replication regulator L homeolog)
- ticrr.S (TOPBP1-interacting checkpoint and replication regulator S homeolog)
- wee2.L (WEE2 oocyte meiosis inhibiting kinase L homeolog)

GO term: negative regulation of G2/M transition of mitotic cell cycle
Any signaling pathway that decreases or inhibits the activity of a cell cycle cyclin-dependent protein kinase to modulate the switch from G2 phase to M phase of the mitotic cell cycle.
Identifier: GO:0010972
Synonyms: negative regulation of mitotic entry
Parent terms: is a regulation of G2/M transition of mitotic cell cycle; is a negative regulation of mitotic cell cycle phase transition; is a negative regulation of cell cycle G2/M phase transition
Regulates: negatively regulates G2/M transition of mitotic cell cycle
Child terms with annotated genes: mitotic G2/M transition checkpoint (22); mitotic cytokinesis checkpoint signaling (3)
